Relations of Homo sapiens MRO in curated interaction databases, through Pathway Commons

MRO interacts with HNF1A (BIND) [PMID 14988562]; HNF4A (BIND) [PMID 14988562]; PRKN (BioGRID) [PMID 35256949].